MP_ABNORMAL_MITOTIC_SPINDLE_ASSEMBLY_CHECKPOINT
Mus musculus, MSigDB 2026.2.Mm, Mammalian Phenotype Ontology

an anomaly in the process that normally prevents inaccurate segregation of chromosome by inhibiting cell-cycle progression in response to a signal generated by mitotic spindle damage or by chromosomes that have not attached to microtubules

Exact source: MP:0009762

Members (7):
- Bub1 (BUB1, mitotic checkpoint serine/threonine kinase)
- Bub1b (BUB1B, mitotic checkpoint serine/threonine kinase)
- Mad1l1 (MAD1 mitotic arrest deficient 1-like 1)
- Wdr62 (WD repeat domain 62)
- Lmna (lamin A)
- Mad2l1 (MAD2 mitotic arrest deficient-like 1)
- Kif18a (kinesin family member 18A)
